Gene list: GOBP_REGULATION_OF_TYPE_I_INTERFERON_MEDIATED_SIGNALING_PATHWAY
Species: Homo sapiens
Database: MSigDB 2026.2.Hs, GO biological process
Description: regulation of type I interferon-mediated signaling pathway
Exact source: GO:0060338

Members (41):
STAT2, PTPN1, DCST1, RNF220, IKBKE, OAS1, STING1, PTPN11, YTHDF2, MAVS, RBM47, NLRC5, CNOT7, TTLL12, ISG15, USP18, YTHDF3, CDC37, MIR21, WNT5A, FADD, TRIM41, MUL1, METTL3, TRIM6,
PTPN2, TRIM56, RNF185, UBE2K, USP29, PTPN6, GIGYF2, ZBP1, EIF4E2, TBK1, USP27X, SAMHD1, CACTIN, SMIM30, MMP12, OAS3
